heparan sulfate proteoglycan biosynthetic process, polysaccharide chain biosynthetic process (GO:0015014)
Danio rerio, FishEnrichr library GO Biological Process GeneRIF Predicted zscore

Set type: genes predicted for the term from their co-expression with genes already linked to it

Genes (73):
- alcamb (activated leukocyte cell adhesion molecule b)
- cdh2 (cadherin 2, type 1, N-cadherin (neuronal))
- cdkn1ca (cyclin dependent kinase inhibitor 1Ca)
- cdx1a (caudal type homeobox 1a)
- cdx4 (caudal type homeobox 4)
- cers2b (ceramide synthase 2b)
- crabp2b (cellular retinoic acid binding protein 2, b)
- cyp26c1 (cytochrome P450 family 26 subfamily C member 1)
- dag1 (dystroglycan 1)
- dand5 (DAN domain BMP antagonist family member 5)
- dld (deltaD)
- efemp2a (EGF-like fibulin extracellular matrix protein 2a)
- efnb2b (ephrin B2b)
- epha4a (eph receptor A4a)
- ewsr1a (EWS RNA binding protein 1a)
- fbn3 (fibrillin 3)
- fgf3 (fibroblast growth factor 3)
- frem1b (Fras1 related extracellular matrix 1b)
- fzd7a (frizzled class receptor 7a)
- gli1 (GLI family zinc finger 1)
- gli2a (GLI family zinc finger 2a)
- gli2b (GLI family zinc finger 2b)
- gpr151 (G protein-coupled receptor 151)
- greb1 (growth regulating estrogen receptor binding 1)
- her1 (hairy-related 1)
- her8a (hairy-related 8a)
- hes3 (hes family bHLH transcription factor 3)
- hoxb1a (homeobox B1a)
- hoxd4a (homeobox D4a)
- igf2bp1 (insulin like growth factor 2 mRNA binding protein 1)
- irx3b (iroquois homeobox 3b)
- kdm1a (lysine demethylase 1a)
- kdm6ba (lysine demethylase 6Ba)
- kif7 (kinesin family member 7)
- lama1 (laminin subunit alpha 1)
- lamb1a (laminin subunit beta 1a)
- lef1 (lymphoid enhancer binding factor 1)
- lft1 (lefty1)
- lft2 (lefty2)
- lhx9 (LIM homeobox 9)
- meis3 (myeloid ecotropic viral integration site 3)
- meox1 (mesenchyme homeobox 1)
- msgn1 (mesogenin 1)
- msi2b (musashi RNA-binding protein 2b)
- myf5 (myogenic factor 5)
- nes (nestin)
- neurog1 (neurogenin 1)
- nkx2.7 (NK2 transcription factor related 7)
- nog1 (noggin 1)
- notch3 (notch receptor 3)
- olig4 (oligodendrocyte transcription factor 4)
- otx2a (orthodenticle homeobox 2a)
- pax3b (paired box 3b)
- pcdh19 (protocadherin 19)
- qkia (QKI, KH domain containing, RNA binding a)
- ripply1 (ripply transcriptional repressor 1)
- selenon (selenoprotein N)
- sim1a (SIM bHLH transcription factor 1a)
- slit1a (slit homolog 1a (Drosophila))
- smo (smoothened, frizzled class receptor)
- snai1b (snail family zinc finger 1b)
- sox32 (SRY-box transcription factor 32)
- spred2b (sprouty related EVH1 domain containing 2b)
- tardbp
- tbx16l (T-box transcription factor 16, like)
- tfap2c (transcription factor AP-2 gamma (activating enhancer binding protein 2 gamma))
- tgfbi (transforming growth factor, beta-induced)
- vangl2 (VANGL planar cell polarity protein 2)
- wnt3a (wingless-type MMTV integration site family, member 3A)
- wnt5b (wingless-type MMTV integration site family, member 5b)
- yap1 (Yes1 associated transcriptional regulator)
- zbtb16a (zinc finger and BTB domain containing 16a)
- znfl1 (zinc finger-like gene 1)
